ClinVar Gene-Phenotype Associations
Organism: Homo sapiens
Source: Harmonizome
SNP-phenotype associations curated by ClinVar users from various sources

X-linked mental retardation, syndromic 14: UPF3B
Cystinosis, atypical nephropathic: CTNS
Prolonged electroretinal response suppression: RGS9
Meier-Gorlin syndrome 2: ORC4
Familial renal hypouricemia: SLC22A12
Marden-Walker syndrome: PIEZO2
  Marden-Walker syndrome (MWS) is a malformation syndrome characterized by multiple joint contractures (arthrogryposis), a mask-like face with blepharophimosis, micrognathia, high-arched or cleft palate, low-set ears, decreased muscular bulk, kyphoscoliosis and arachnodactyly. (Orphanet Rare Disease Ontology, Orphanet_2461)
Severe combined immunodeficiency with sensitivity to ionizing radiation: DCLRE1C
Birbeck granule deficiency: CD207
Leber congenital amaurosis 15: TULP1
Urofacial syndrome 2: LRIG2
Alopecia, neurologic defects, and endocrinopathy syndrome: RBM28
Prune belly syndrome: CHRM3
Myopathy, mitochondrial progressive, with congenital cataract, hearing loss, and developmental delay: GFER
Cortical dysplasia, complex, with other brain malformations 4: TUBG1
Bronchiectasis with or without elevated sweat chloride 2: SCNN1A
Spastic paraplegia 63, autosomal recessive: AMPD2
X-linked hypospadias 2: MAMLD1
Severe combined immunodeficiency, atypical: ZAP70
Fanconi anemia, complementation group E: FANCE
Indifference to pain, congenital, autosomal recessive: SCN9A
Xeroderma pigmentosum, group C: XPC
Hay-Wells syndrome of ectodermal dysplasia: TP63
Thrombophilia due to protein S deficiency, autosomal recessive: PROS1
Macular degeneration, early-onset: FBN2
Primary hyperoxaluria, type II: GRHPR
Spinocerebellar ataxia, autosomal recessive 8: SYNE1
Glycogen storage disease IXb: PHKB
Combined oxidative phosphorylation deficiency 15: MTFMT
Cone-rod dystrophy: UNC119
  A retinal degeneration that is an inherited progressive disease that causes deterioration of the cone and rod photoreceptor cells and often results in blindness. (Human Disease Ontology, DOID_0050572)
Epilepsy, nocturnal frontal lobe, type 3: CHRNB2
